# FLYWCH1 (FLYWCH-type zinc finger 1)

Organism: Homo sapiens
Source: ChEA3 tissue library, ovary
Content: genes co-expressed with the factor in samples of this tissue

Co-expressed genes (300):
CLCN7, CARD10, ARFGAP1, NEURL1, ICAM5, SEMA4B, BCAR1, AC007325.2, GAL3ST1, HEXD, SH3GL1, ZGLP1, ICAM3, KIFC3, CCM2L, PADI1, PRODH, E4F1, CLDN2, TP53I13, BCKDK, RBCK1, EHBP1L1, FOXE1, ZNF598,
SLCO4A1, TELO2, TMEM259, AC009133.22, UNKL, RPL38P4, AC254788.1, MAPK8IP3, RAP2CP1, RP11-5A19.5, IGFN1, TAF1C, CRYM, COL7A1, TSPAN4, NFKB2, KLHDC7A, LOC440461, SGSM2, NYAP1, DDX54, SLC39A13, FGFR1, CHTF18, RP11-309L24.4,
CORO6, MAFG, PITPNM1, RHBDD3, ABCA3, CD276, CLEC4E, ENO2, RNF126, TTLL12, PFKFB3, GPSM1, LOXL2, SLC4A2, CYBA, INPP5E, PPP1R3G, GSTA8P, POLG, CSNK1G2, HGS, DPYSL4, NAA60, PFKP, BAIAP2L2,
SLX1A, KCP, RP11-493L12.6, PKD1P1, C1orf159, TPRA1, ADAMTS7, MTA1, ARFRP1, PANX2, MNMIP1, SMOX, SLC26A11, CGB7, MZT2A, MLST8, MEX3D, UBALD1, AC008069.2, KNDC1, PIGQ, AMDHD2, LMF2, ANTKMT, LONP1,
PAQR6, HIP1R, RP11-274B21.3, BBC3, SULT1C2, TTYH3, NPRL3, FBXL19, DNM2, GUCY2EP, SH2B2, IGFBP1, DDX41, BRAT1, OGFR, RAB40C, SNRNP70, VPS37D, TRIM74, TEX19, INTS1, ABHD17A, LIF, BTBD2, RP11-520P18.1,
PKD1P6, RAB3IL1, CTB-60B18.22, NELFB, PHRF1, RHBDL1, EVA1B, EPS8L2, PADI3, REXO1, PNPLA6, TCF3, NPM1P47, EME2, TCF15, CHMP1A, MAP2K2, AP3D1, RNH1, PTPN23, FBXW5, ITGB3, CAPN10, B4GALNT4, CELA3A,
SGSH, KATNB1, QPRT, HK1, DGCR6, VPS9D1, DAPK3, LRFN4, AP2A2, CCDC78, HCN2, TKT, HPCAL1, SPNS1, IL38, PRSS53, IGLV3-29, GIT1, DNMT3B, PPAN, SPINDOC, DVL1, MZT2B, RTEL1-TNFRSF6B, ARRDC1,
FUS, CSF1, ULK1, ANGPTL4, ZMIZ2, KCTD5, TRNP1, METTL26, TMEM250, ARHGEF4, SLC16A5, KLC1, TBKBP1, RPS6KA4, PPAN-P2RY11, TAOK2, HMOX1, CYP2C60P, PHLDA3, MPP3, MAP7D1, PCSK4, OGDH, CD151, IFNL3,
FSCN1, CAVIN3, SYDE1, IRF7, NOSIP, RP11-813N20.2, IGFBP6, ABCC3, RP11-96C23.12, RP11-250H24.2, KCNJ16, APBA2, GET4, AL031664.1, HAPLN2, FEZF2, RP11-356M20.1, TSKU, EVI5L, GLI4, AMPD2, LLGL1, PIEZO1, KIF3C, SORBS3,
HAS3, JMJD8, SIRT6, CORO7, RCC2P1, EDC4, PIP5KL1, SLC66A1, CEP131, MNX1, ATP5F1AP1, NAGLU, PRKAR1B, MED16, ZNF205, ZDHHC8, ZNRF2P1, SPSB2, GS1-259H13.13, PNPLA2, PGP, GGT1, FAM229A, CAMK2N2, DHRS13,
FHOD1, RAB11FIP5, ITGA3, RAD9A, RP11-497K15.1, COL27A1, PPP2R5B, DNAAF5, VARS2, RARRES2P2, SLC17A3, C1QL1, FAAP100, CEP170B, SF3A2, IKBKG, ASB13, MICE, MTND4P19, NKX2-4, ADRA1D, PTH1R, LZTS2, HELZ2, BRSK2,
NCLN, NCKIPSD, STUM, GOLGA2P7, TRMT2A, DUS3L, TMEFF1, BIN1, GPRC5C, KDM4B, NDOR1, RTL8C, ARRB1, GYS1, CORO1B, KIFC2, B3GAT3, GDF15, TNFRSF6B, RP11-1212A22.1, RABL6, MAPK7, FXYD6-FXYD2, NEURL4, STUB1
